Organism: Xenopus laevis
Source: Alliance of Genome Resources disease annotations
Evidence codes: IEA electronic annotation

Associated genes (2):
- prdx3.S (peroxiredoxin 3 S homeolog): implicated via orthology, IEA based on PRDX3 (Hsa)
- prdx3.L (peroxiredoxin 3 L homeolog): implicated via orthology, IEA based on PRDX3 (Hsa)

Further genes annotated to more specific terms (17):
agbl1.L agbl1.S c3.L c3.S cdkn1a.L cdkn1a.S clu.L col8a2.L col8a2.S loxhd1.L loxhd1.S slc4a11.L slc4a11.S tcf4.L tcf4.S zeb1.L zeb1.S

Disease: corneal endothelial dystrophy
A corneal dystrophy that affects the corneal endothelium and/or the descemet membrane.
Identifier: DOID:0060443
Synonyms: dystrophy of corneal endothelium; endothelial dystrophy
Parent terms: is a corneal dystrophy
Child terms with annotated genes: congenital hereditary endothelial dystrophy of cornea (2); Fuchs' endothelial dystrophy (17)
